FOXP3-21729870-TREG-HUMAN
Homo sapiens, Harmonizome dataset ChEA Transcription Factor Binding Site Profiles

Study: PMID:21729870
Set type: transcription factor binding site profile
Association: gene-transcription factor binding site profile associations from low-throughput or high-throughput transcription factor functional studies
Measurement: association by data aggregation

Genes (1401):
AAGAB, AAMDC, ABCB10, ABCB9, ABHD16A, ABLIM1, ACAD8, ACADSB, ACAP3, ACBD4, ACBD6, ACO2, ACOT13, ACP2, ACTL6A, ACTR3, ADA2, ADAM10, ADAM15, ADAR, ADAT2, ADPRM, ADPRS, AFF1, AFG2A,
AFG2B, AGFG2, AGO3, AHRR, AIDA, AIFM1, AIM2, AIMP1, AKAP13, AKAP8L, AKR1B1, AKT1S1, ALDH18A1, ALDH4A1, ALG10, ALG10B, ALG14, ALG2, ALG3, ALKBH3, ALKBH5, AMBRA1, AMN1, ANAPC13, ANAPC5,
ANKMY2, ANKRD11, ANKRD12, ANKRD13A, ANKZF1, ANO8, AP2S1, AP3B1, AP3S1, AP4B1, AP4E1, APOLD1, APRT, AQR, ARFGAP2, ARHGAP1, ARHGAP11A, ARHGAP11B, ARHGAP15, ARHGAP25, ARID1A, ARID1B, ARID3A, ARID5B, ARK2N,
ARL2BP, ARL5B, ARL6IP1, ARL6IP5, ARL6IP6, ARMC1, ARMH3, ARPIN, ARSK, ASB3, ASB7, ASCC2, ATAD2, ATAD3A, ATAD5, ATF6, ATF7, ATG101, ATG12, ATG13, ATG16L2, ATG2A, ATG4C, ATG9A, ATL2,
ATOSB, ATP13A1, ATP2B4, ATP5MC3, ATP5PF, ATP6V1E2, ATP8A1, ATPAF2, ATPSCKMT, ATR, AURKA, AURKAIP1, AXDND1, BACH2, BAG6, BANP, BCCIP, BCL6, BCL9, BEND5, BICRAL, BIRC3, BLCAP, BLOC1S3, BLOC1S6,
BLZF1, BMF, BMS1, BNIP1, BOD1L1, BORA, BORCS5, BORCS7, BPNT1, BRF2, BSCL2, BUD13, BZW1, BZW2, C10orf88, C11orf68, C12orf57, C18ORF21, C19orf25, C19orf48P, C19orf53, C20orf96, C21orf91, C2CD5, C2orf15,
C3orf38, C6orf52, C9orf43, C9orf72, CA11, CABLES2, CACTIN, CAMKMT, CAMLG, CAPNS1, CAPRIN1, CAPS2, CARD8, CARF, CASKIN2, CASP8, CASP8AP2, CBLL1, CBY1, CCAR2, CCDC12, CCDC121, CCDC142, CCDC25, CCDC59,
CCDC77, CCDC9, CCNH, CCNT1, CCNYL1, CCPG1, CCRL2, CCT5, CCT8, CD164, CD320, CD96, CDC123, CDC45, CDIPT, CDK1, CDK12, CDK16, CDK5RAP3, CDK7, CDKAL1, CDKN1B, CDKN2C, CDON, CDYL,
CENPE, CENPM, CENPN, CENPP, CENPU, CEP120, CEP44, CEP57, CEP63, CEP85L, CES2, CGRRF1, CHAF1B, CHMP7, CHP1, CHRM5, CHURC1, CIAO2B, CIITA, CITED2, CKAP5, CLASP1, CLN3, CLNS1A, CLPB,
CLPTM1, CMC2, CMSS1, CMTM3, CNBP, CNEP1R1, CNNM4, CNOT1, CNOT10, CNOT6, CNP, CNPY4, COG3, COG8, COLGALT1, COMMD1, COMMD6, COPB1, COPS2, COPS4, COPS5, COPS7B, COQ4, COQ5, CORT,
COX14, COX16, COX6C, COX7A2L, COXFA4, CPPED1, CPSF2, CPSF3, CPSF4, CRADD, CREM, CROCC, CRYZ, CSNK2A1, CSTF1, CSTF2T, CSTPP1, CTDSP1, CUEDC2, CUL2, CUTA, CUX1, CWC22, CWC27, CWF19L1,
CYB5D1, CYP20A1, DACT3, DAP3, DAXX, DBF4B, DBP, DCAF10, DCAF11, DCAF16, DCDC1, DCLRE1A, DCLRE1B, DCP2, DCPH1, DCTN1, DCTN5, DCTN6, DCTPP1, DDX19A, DDX28, DDX39A, DDX41, DDX47, DDX54,
DDX59, DEGS1, DENND4A, DERL1, DHPS, DHX16, DHX29, DHX33, DHX38, DHX40, DHX8, DLEC1, DLST, DMAC2, DMAP1, DNAAF19, DNAJB12, DNAJC14, DNAJC16, DNAJC2, DNAJC24, DNAJC25-GNG10, DNAJC28, DNM2, DNMT1,
DOCK8, DOHH, DPAGT1, DPCD, DPH1, DPP3, DPP8, DPP9, DRAP1, DRG2, DSTYK, DTWD1, DUS2, DUSP10, DUSP11, DUSP23, DXO, DYNC2I1, DYNLRB1, E2F4, EARS2, ECE2, ECH1, ECHDC1, ECT2,
EED, EEF1A1, EEF1D, EFCAB11, EFCAB14, EFCAB7, EFTUD2, EGR2, EIF1, EIF1AD, EIF2B3, EIF2B4, EIF2S3, EIF3B, EIF3F, EIF4EBP3, EIF5B, EIPR1, ELF1, ELMO1, ELMOD3, ELP2, EMC9, EMG1, ENY2,
EPS15, ERCC5, ERLEC1, ESF1, ETFBKMT, ETV6, EWSR1, EXD1, EXOC5, EXOSC5, EXOSC8, FAM107B, FAM13A, FAM216A, FAM227B, FAM43A, FAM53C, FAM76B, FAN1, FANCM, FARS2, FARSB, FASTKD2, FASTKD5, FBXL9P,
FBXO33, FBXO8, FCHSD2, FCMR, FCSK, FDXACB1, FEM1B, FGF9, FGFBP3, FITM2, FIZ1, FKBP10, FKBP14, FKBP3, FKBPL, FLCN, FLYWCH1, FMC1, FNDC3B, FNTA, FOS, FOSL2, FOXA3, FOXN3, FOXP1,
FOXP4, FRA10AC1, FRAT1, FRG1, FUS, FUZ, GABPA, GADD45B, GALC, GALE, GALK2, GALM, GARS1, GATAD2B, GBA1, GCDH, GCLC, GCOM1, GEMIN5, GET3, GFM2, GHDC, GID4, GIMAP1, GIMAP5,
GIN1, GINS3, GLI1, GLO1, GMFB, GNB2, GNE, GOLGA4, GORASP2, GOSR1, GOT1, GPATCH2, GPN3, GPR171, GRB2, GSTCD, GTF2B, GTF2H4, GTF3C2, GTF3C3, GTF3C5, GTPBP3, GUCD1, H1-3, H2AX,
H3-3B, H4C1, H4C2, H4C3, H4C4, H4C8, HARBI1, HASPIN, HAUS8, HBP1, HDAC2, HDAC5, HDAC8, HDGF, HEATR1, HEATR5A, HECTD3, HELQ, HEMK1, HERC5, HEXIM2, HIF1AN, HJURP, HLA-F, HMGB2,
HMGN4, HMGXB4, HNRNPA1L2, HNRNPA3, HNRNPUL1, HOOK1, HROB, HSP90AB1, HSPA13, HSPBAP1, HUS1, HYAL2, HYCC2, HYPK, IAH1, IARS2, ICE1, ICOS, IER2, IFT20, IFT46, IFT52, IFT56, IFTAP, IGHMBP2,
IKZF5, IL16, IL2RA, IL32, IL7R, ILF3, IMMP2L, IMP3, INO80, INO80C, INPP5D, INTS1, INTS10, INTS12, INTS4, INTS5, IPO4, IQCE, IQCH, IRAG2, IRGQ, ITGB1BP1, ITGB3BP, ITPKB, ITPRIP,
IVNS1ABP, JAK1, JAK3, JARID2, JMJD4, KANSL3, KAT14, KBTBD4, KBTBD6, KCNA2, KCNAB2, KCTD20, KCTD5, KDM3A, KDM4C, KDM5A, KDM8, KGD4, KHDC4, KIAA0586, KIAA0753, KIAA1143, KIF14, KIF15, KIF2A,
KIF9, KLC4, KLHL18, KLHL20, KNTC1, KPNA6, KRR1, KYAT1, LACTB, LAMTOR2, LAMTOR5, LARP1, LARP7, LAS1L, LAX1, LCP2, LENG8, LGALS8, LGTN, LIMS1, LINS1, LMAN2, LMAN2L, LNPEP, LNX2,
LONP2, LRATD2, LRFN3, LRPPRC, LRRC1, LRRC41, LRRC47, LRRC8A, LRSAM1, LSG1, LSM5, LSM6, LSP1, LTA4H, LTC4S, LY9, LYRM4, LYSMD1, MAD2L2, MADD, MAF1, MAGOHB, MAIP1, MAP3K7, MAPK14,
MARS1, MAST4, MBD5, MBLAC2, MBTD1, MBTPS2, MCEE, MCM3, MCM3AP, MCM4, MCOLN1, MDC1, MDH1, MDH1B, MDM2, MED18, MED22, MED23, MEF2B, MEI1, METTL15, METTL21A, METTL25, METTL9, MFAP3L,
MFSD12, MGME1, MGRN1, MGST3, MIA3, MIEF2, MIS18A, MIS18BP1, MITD1, MKKS, MKRN2, MKS1, MLEC, MLLT6, MLST8, MNAT1, MNT, MOB3C, MPLKIP, MREG, MRPL1, MRPL11, MRPL16, MRPL17, MRPL19,
MRPL2, MRPL21, MRPL24, MRPL28, MRPL3, MRPL39, MRPL40, MRPL44, MRPL46, MRPL48, MRPS11, MRPS12, MRPS15, MRPS18C, MRPS23, MRPS30, MRPS31, MRTFA, MST1, MTA2, MTBP, MTERF3, MTF2, MTIF3, MTMR9,
MTO1, MTOR, MTREX, MTRF1, MUC3A, MXI1, MYCBP2, MYL12A, MZT1, N4BP3, NAA38, NAB1, NBAS, NCAPG, NDC1, NDST2, NDUFA5, NDUFA9, NDUFAF1, NDUFAF5, NDUFB1, NDUFB3, NDUFB6, NDUFC2, NDUFS3,
NDUFS4, NDUFS7, NECAP1, NECTIN3, NEDD9, NEU1, NFE2L1, NFKBIZ, NFYC, NHLRC2, NHLRC3, NIF3L1, NIP7, NKAP, NKAPD1, NKIRAS1, NLRP1, NME1-NME2, NME7, NOCT, NOL12, NOL8, NOLC1, NOP10, NOP16,
NOSIP, NPHP4, NR1H2, NR1H3, NR3C2, NR4A2, NR6A1, NSA2, NSL1, NSUN4, NTNG2, NUCKS1, NUDCD1, NUDT21, NUDT5, NUDT6, NUF2, NUFIP2, NUMA1, NUP107, NUP205, NUP43, NUP54, NUP58, NUP85,
NVL, NXT2, OAS2, OASL, OGA, OGFOD1, OGFOD2, OPA1, ORC4, OSGEPL1, OSTC, OTUB2, OXR1, P3H4, PAFAH1B3, PAFAH2, PAIP2B, PAK1IP1, PALB2, PALD1, PARK7, PAXBP1, PCBP1, PCBP2, PCCB,
PCDH9, PCMTD2, PCNP, PCNX3, PCSK5, PCYOX1L, PDCD5, PDE6D, PDE8A, PDK2, PDXDC1, PEMT, PER2, PES1, PEX11B, PEX12, PEX13, PEX14, PEX16, PEX3, PEX39, PEX5, PFDN4, PFKM, PFN1,
PGAP1, PGD, PHB2, PHF11, PHF23, PHF5A, PHRF1, PIGG, PIGL, PIGM, PIH1D2, PIK3IP1, PIK3R3, PIKFYVE, PIN4, PIP4K2B, PITPNB, PKNOX1, PLEKHA8, PLEKHB2, PLEKHH3, PLK1, PMS2P3, PMVK, PNN,
PNO1, PNPLA6, PNPO, PNPT1, POC1A, POC1B, POFUT3, POLD3, POLDIP3, POLE, POLE3, POLG, POLL, POLQ, POLR1A, POLR1B, POLR1C, POLR1D, POLR1G, POLR2A, POLR2B, POLR2E, POLR2L, POLR3G, POMT1,
POR, POT1, PPIP5K2, PPOX, PPP1R11, PPP1R37, PPP1R9B, PPP2R5B, PPP3CB, PPP3R1, PPP6C, PPP6R1, PQBP1, PRAF2, PRCC, PRCP, PRDM1, PRDM10, PRDM2, PRDM4, PREPL, PRKAR1A, PRKCE, PRKCI, PRKDC,
PRKRIP1, PRMT1, PROSER1, PRPF18, PRPF40A, PRR11, PRRT3, PRUNE1, PSENEN, PSIP1, PSMA1, PSMC1, PSMC2, PSMC3, PSMD1, PSMD3, PSMD9, PSMF1, PTCD1, PTCD3, PTCH1, PTDSS1, PTDSS2, PTEN, PTER,
PTGES2, PTMA, PTPN22, PUM3, PUS10, PUSL1, PWWP2A, PXK, PYHIN1, PYM1, QRICH1, QSOX1, RAB2B, RAB33B, RAB39B, RAB5IF, RAD17, RAD54L, RAD9B, RAF1, RANBP9, RANGAP1, RAP2A, RAP2B, RARS1,
RBAK, RBBP5, RBBP6, RBM15B, RBM22, RBM27, RBM28, RBMS2, RBSN, RESF1, RETSAT, REXO4, RFC3, RFFL, RFWD3, RFX3, RFXANK, RHBDD3, RHOQ, RHOT1, RIOK2, RITA1, RMND1, RMND5A, RNASEK,
RNF114, RNF121, RNF123, RNF187, RNFT2, RNPS1, RO60, ROCK1P1, RPIA, RPL12, RPL15, RPL18, RPL21, RPL22, RPL24, RPL26, RPL29, RPL3, RPL32, RPL34, RPL37, RPL38, RPL7A, RPLP0, RPN2,
RPP14, RPRD2, RPS12, RPS14, RPS15A, RPS19, RPS2, RPS20, RPS26, RPS4Y1, RPS7, RPTOR, RRM1, RRP15, RSF1, RSPH14, RSRC1, RSRC2, RSRP1, RTCB, RTEL1, RTKN2, RTTN, RUSF1, RUVBL1,
RWDD1, S100PBP, SACM1L, SAMD3, SAMSN1, SAR1B, SART3, SASS6, SBDS, SC5D, SCAMP1, SCNM1, SCO1, SCP2, SDAD1, SDHAF3, SEC13, SEC61B, SECISBP2L, SELENOW, SELL, SENP1, SERPINH1, SETD4, SF3A3,
SF3B4, SF3B6, SFR1, SFXN5, SGMS1, SH2D1A, SHARPIN, SIDT2, SKA2, SKIC3, SLC10A7, SLC25A23, SLC25A3, SLC25A51, SLC2A3, SLC35B1, SLC35D4, SLC35E2B, SLC39A11, SLC39A3, SLC39A6, SLC3A2, SLC9A1, SLFN12L, SLX4IP,
SLX9, SMARCA2, SMARCAD1, SMARCD2, SMC3, SMG7, SMG8, SMYD5, SNAP47, SNHG32, SNRNP27, SNRPA1, SNRPB, SNRPB2, SNRPC, SNRPD3, SNRPE, SNX16, SNX17, SNX18, SNX5, SP2, SPATA17, SPATA24, SPHK2,
SPRING1, SPTLC1, SREK1IP1, SRFBP1, SRGN, SRI, SRP19, SRP54, SRPK2, SRRM1, SSBP1, SSBP2, ST3GAL5, STAM, STARD10, STAT2, STEEP1, STIP1, STK35, STOML2, STPG4, STRADA, STRIP1, STX16, STX18,
SUB1, SUCLG1, SUFU, SUGCT, SUMF1, SUPT4H1, SUPT7L, SUPV3L1, SURF6, SUSD6, SYMPK, SYNGAP1, SYPL1, SYT7, SYTL1, SYVN1, TACC3, TACO1, TADA1, TADA3, TAF15, TAF3, TAF5L, TAF6, TAF9,
TAGLN2, TAOK3, TARBP2, TARDBP, TARS1, TARS2, TATDN3, TBC1D1, TBC1D14, TBC1D17, TBC1D19, TBC1D32, TBCC, TBCK, TBL1X, TBL1XR1, TBP, TCHP, TCP10L, TCP11L2, TDP1, TDP2, TEDC1, TEFM, TERF1,
TEX2, THAP11, THEM4, THUMPD1, THYN1, TIGD5, TIMM17B, TIMM22, TIMM29, TIMM9, TJP3, TM2D1, TM9SF2, TMA16, TMCO1, TMED1, TMED2, TMEM101, TMEM115, TMEM123, TMEM128, TMEM129, TMEM134, TMEM140, TMEM167A,
TMEM170B, TMEM184C, TMEM205, TMEM208, TMEM219, TMEM243, TMEM245, TMEM248, TMEM25, TMEM260, TMEM41A, TMEM50B, TMEM68, TMEM69, TMEM71, TMEM91, TMEM94, TMF1, TMTC3, TMX4, TNFAIP1, TNFRSF10B, TNFRSF14, TNFRSF1A, TNPO1,
TNPO2, TNPO3, TOX4, TPK1, TPP2, TPRA1, TPRKB, TRABD, TRAF3IP3, TRAF4, TRAF7, TRAPPC13, TRAPPC6A, TRAPPC6B, TRAPPC9, TRDMT1, TRIM23, TRIM35, TRIM44, TRIM5, TRIP4, TRMT1, TRMT13, TRNAU1AP, TRPC4AP,
TRUB2, TSC22D4, TSEN54, TSFM, TSHZ1, TSLIG3B, TSN, TSNAX, TSPAN4, TSR2, TTC14, TTC21A, TTC31, TTC32, TTLL3, TUBA4A, TUT1, TUT7, TXNDC17, TXNDC9, TXNIP, TXNL4B, TYW3, TYW5, U2SURP,
UBA1, UBA6, UBB, UBC, UBE2B, UBE2F, UBE2I, UBFD1, UBOX5, UBP1, UBXN1, UCHL3, UCHL5, UFD1, UFM1, UFSP2, ULK4, UMODL1, UPRT, UQCC6, UQCRC2, UQCRH, URB2, UROD, UROS,
USE1, USP1, USP12, USP15, USP3, USP30, USP36, USP39, USP44, USP48, UTP18, UTP25, UTP3, VASP, VIRMA, VPS13C, VPS13D, VPS29, VPS33A, VPS33B, VPS72, VPS8, WASF2, WASHC2A, WDFY1,
WDPCP, WDR11, WDR24, WDR31, WDR36, WDR43, WDR5, WDR81, WDR83, WDR83OS, WIPF1, WNT2B, WWOX, XAB2, XKRX, XRCC4, XXYLT1, YBEY, YIPF1, YIPF2, YIPF3, YIPF4, YJU2, YY1AP1, ZBTB11,
ZBTB26, ZBTB4, ZBTB40, ZBTB41, ZBTB45, ZBTB5, ZBTB7B, ZC3H12D, ZC3H7B, ZDHHC2, ZDHHC6, ZDHHC8, ZFAND3, ZFP1, ZFPM1, ZFYVE26, ZKSCAN4, ZMIZ1, ZNF101, ZNF165, ZNF174, ZNF383, ZNF408, ZNF416, ZNF426,
ZNF461, ZNF524, ZNF562, ZNF569, ZNF573, ZNF575, ZNF576, ZNF579, ZNF581, ZNF582, ZNF596, ZNF613, ZNF644, ZNF646, ZNF668, ZNF687, ZNF692, ZNF700, ZNF701, ZNF747, ZNF770, ZNF875, ZNHIT3, ZRANB2, ZSCAN32,
ZW10
